# regulation of vesicle size

Organism: Gallus gallus
Source: Gene Ontology annotations
Aspect: biological process
Evidence codes: IEA electronic annotation

Any process that modulates the size of a vesicle.

Genes annotated directly (2):
- PICALM (phosphatidylinositol binding clathrin assembly protein): involved in, IEA
- RAB22A (RAB22A, member RAS oncogene family): involved in, IEA

Further genes annotated to more specific terms (1):
- ALS2 (alsin Rho guanine nucleotide exchange factor ALS2)

Identifier: GO:0097494
Parent terms: is a regulation of cellular component size
Child terms with annotated genes: regulation of endosome size (1)
